Organism: Rattus norvegicus
Source: Rat Genome Database disease ontology annotations
Evidence codes: ISO sequence orthology; ISS sequence or structural similarity

Genes annotated directly (1):
- Crx (cone-rod homeobox): ISO from OMIM; ISO from ClinVar PMID:10874321; ISO PMID:9537410; 1 more

Disease: Leber congenital amaurosis 7
A Leber congenital amaurosis that has material basis in mutation in the CRX gene on chromosome 19q13.
Identifier: DOID:0110333
Synonyms: LCA7
Parent terms: is a monogenic disease; is a Leber congenital amaurosis
